response to auditory stimulus
Homo sapiens, Harmonizome dataset GO Biological Process Annotations 2015

Any process that results in a change in state or activity of a cell or an organism (in terms of movement, secretion, enzyme production, gene expression, etc.) as a result of an auditory stimulus. (Gene Ontology, GO_0010996)

Link: http://amigo.geneontology.org/amigo/term/GO:0010996
Set type: biological process

Genes (7):
- ABHD12 (abhydrolase domain containing 12, lysophospholipase)
- ATP8A2 (ATPase phospholipid transporting 8A2)
- BDNF (brain derived neurotrophic factor)
- CXCL10 (C-X-C motif chemokine ligand 10)
- IL6 (interleukin 6)
- NTRK2 (neurotrophic receptor tyrosine kinase 2)
- TACR1 (tachykinin receptor 1)
